# oocyte maturation defect 10

Organism: Homo sapiens
Source: GenCC gene-disease validity submissions

Genes (1):
- REC114 (REC114 meiotic recombination protein): strong (autosomal recessive, PanelApp Australia) PMID:30388401 PMID:31704776

Identifier: MONDO:0030925
